# liver cirrhosis

Organism: Xenopus laevis
Source: Alliance of Genome Resources disease annotations
Evidence codes: IEA electronic annotation

Liver disease in which the normal microcirculation, the gross vascular anatomy, and the hepatic architecture have been variably destroyed and altered with fibrous septa surrounding regenerated or regenerating parenchymal nodules.

Associated genes (178):
- vdr.L: implicated via orthology, IEA based on VDR (Hsa)
- slc6a4l.S: implicated via orthology, IEA based on SLC6A4 (Hsa)
- fgfr4.S: implicated via orthology, IEA based on FGFR4 (Hsa)
- parp1.L: marker via orthology, IEA based on PARP1 (Hsa)
- pnpla3.L: implicated via orthology, IEA based on PNPLA3 (Hsa)
- gstm1.S: implicated via orthology, IEA based on GSTM1 (Hsa)
- drd4.L: implicated via orthology, IEA based on DRD4 (Hsa)
- gpt.L: marker via orthology, IEA based on GPT (Hsa)
- ccl5.S: implicated via orthology, IEA based on CCL5 (Hsa)
- itgb3.L: implicated via orthology, IEA based on ITGB3 (Hsa)
- pnpla3.S: implicated via orthology, IEA based on PNPLA3 (Hsa)
- pecam1.S: marker via orthology, IEA based on PECAM1 (Hsa)
- nppb.S: marker via orthology, IEA based on NPPB (Hsa)
- egfr.S: marker via orthology, IEA based on EGFR (Hsa)
- serpinh1.L: marker via orthology, IEA based on SERPINH1 (Hsa)
- cxcl8a.L: marker via orthology, IEA based on CXCL8 (Hsa)
- tulp3.L: implicated via orthology, IEA based on TULP3 (Hsa)
- sod2.S: implicated via orthology, IEA based on SOD2 (Hsa)
- pecam1.L (platelet and endothelial cell adhesion molecule 1 L homeolog): marker via orthology, IEA based on PECAM1 (Hsa)
- crp.4.L: marker via orthology, IEA based on CRP (Hsa)
- irf5.S: marker via orthology, IEA based on IRF5 (Hsa)
- cpeb4.S: marker via orthology, IEA based on CPEB4 (Hsa)
- igf2.S (insulin like growth factor 2 S homeolog): marker via orthology, IEA based on IGF2 (Hsa)
- axin1.L: marker via orthology, IEA based on AXIN1 (Hsa)
- tgfb2.S: marker via orthology, IEA based on TGFB2 (Hsa)
- crp.L: marker via orthology, IEA based on CRP (Hsa)
- igf1r.L: implicated via orthology, IEA based on IGF1R (Hsa)
- cxcl10.S: marker via orthology, IEA based on CXCL10 (Hsa)
- kdr.S: marker via orthology, IEA based on KDR (Hsa)
- hnf4a.S: marker via orthology, IEA based on HNF4A (Hsa)
- cpeb1.L: marker via orthology, IEA based on CPEB1 (Hsa)
- il10.S: implicated via orthology, IEA based on IL10 (Hsa)
- azin1.S: implicated via orthology, IEA based on AZIN1 (Hsa)
- map1lc3a.S: marker via orthology, IEA based on MAP1LC3A (Hsa)
- vash1.L: marker via orthology, IEA based on VASH1 (Hsa)
- gpt.S: marker via orthology, IEA based on GPT (Hsa)
- xrcc1.S: implicated via orthology, IEA based on XRCC1 (Hsa)
- igf1.L: implicated via orthology, IEA based on IGF1 (Hsa)
- rxra.S: implicated via orthology, IEA based on RXRA (Hsa)
- ggt1.L: marker via orthology, IEA based on GGT1 (Hsa)
- alb.S: marker via orthology, IEA based on ALB (Hsa)
- jak2.L: marker via orthology, IEA based on JAK2 (Hsa)
- thpo.L: marker via orthology, IEA based on THPO (Hsa)
- drd4.S: implicated via orthology, IEA based on DRD4 (Hsa)
- ifng.L (interferon gamma L homeolog): implicated via orthology, IEA based on IFNG (Hsa)
- serpine1.L: implicated via orthology, IEA based on SERPINE1 (Hsa)
- gli3.S: marker via orthology, IEA based on GLI3 (Hsa)
- ptgs2.S: implicated via orthology, IEA based on PTGS2 (Hsa)
- cldn1.L: marker via orthology, IEA based on CLDN1 (Hsa)
- rxra.L: implicated via orthology, IEA based on RXRA (Hsa)
- il18.L: marker via orthology, IEA based on IL18 (Hsa)
- myc.S: marker via orthology, IEA based on MYC (Hsa)
- cenpc.L: implicated via orthology, IEA based on CENPC (Hsa)
- f2.S: marker via orthology, IEA based on F2 (Hsa)
- adamts13.L: marker via orthology, IEA based on ADAMTS13 (Hsa)
- ctla4.S (cytotoxic T-lymphocyte associated protein 4 S homeolog): implicated via orthology, IEA based on CTLA4 (Hsa)
- alad.S: marker via orthology, IEA based on ALAD (Hsa)
- pdcd10.L (programmed cell death 10 L homeolog): marker via orthology, IEA based on PDCD10 (Hsa)
- vegfc.S: marker via orthology, IEA based on VEGFC (Hsa)
- itih4.S: marker via orthology, IEA based on ITIH4 (Hsa)
- tgfb1.S: marker via orthology, IEA based on TGFB1 (Hsa)
- rbp4.S: marker via orthology, IEA based on RBP4 (Hsa)
- mbl2.L (mannose binding lectin 2 L homeolog): implicated via orthology, IEA based on MBL2 (Hsa)
- vwf.L: marker via orthology, IEA based on VWF (Hsa)
- ace.L: implicated via orthology, IEA based on ACE (Hsa)
- anp32a.L: implicated via orthology, IEA based on ANP32A (Hsa)
- pdia3.L: marker via orthology, IEA based on PDIA3 (Hsa)
- azin1.L (antizyme inhibitor 1 L homeolog): implicated via orthology, IEA based on AZIN1 (Hsa)
- abcb11.2.S: implicated via orthology, IEA based on ABCB11 (Hsa)
- hnf4a.L (hepatocyte nuclear factor 4 alpha L homeolog): marker via orthology, IEA based on HNF4A (Hsa)
- adar.S: implicated via orthology, IEA based on ADAR (Hsa)
- smad7.L: marker via orthology, IEA based on SMAD7 (Hsa)
- anp32a.S: implicated via orthology, IEA based on ANP32A (Hsa)
- krt8.2.L: implicated via orthology, IEA based on KRT8 (Hsa)
- krt18.L: implicated via orthology, IEA based on KRT18 (Hsa) | marker via orthology, IEA based on KRT18 (Hsa)
- jak2.S: marker via orthology, IEA based on JAK2 (Hsa)
- f2.L: marker via orthology, IEA based on F2 (Hsa)
- map1lc3a.L: marker via orthology, IEA based on MAP1LC3A (Hsa)
- fubp1.L: marker via orthology, IEA based on FUBP1 (Hsa)
- vegfc.L: marker via orthology, IEA based on VEGFC (Hsa)
- vegfa.L: marker via orthology, IEA based on VEGFA (Hsa)
- adipoq.S: marker via orthology, IEA based on ADIPOQ (Hsa)
- serpinc1.S: implicated via orthology, IEA based on SERPINC1 (Hsa)
- mthfr.L: implicated via orthology, IEA based on MTHFR (Hsa)
- spag9.L: implicated via orthology, IEA based on SPAG9 (Hsa)
- crp.2.S: marker via orthology, IEA based on CRP (Hsa)
- apoa1.S: marker via orthology, IEA based on APOA1 (Hsa)
- krt18.3.S: implicated via orthology, IEA based on KRT18 (Hsa) | marker via orthology, IEA based on KRT18 (Hsa)
- glul.L: marker via orthology, IEA based on GLUL (Hsa)
- entpd2.L: marker via orthology, IEA based on ENTPD2 (Hsa)
- serpine1.S: implicated via orthology, IEA based on SERPINE1 (Hsa)
- myc.L: marker via orthology, IEA based on MYC (Hsa)
- kdr.L: marker via orthology, IEA based on KDR (Hsa)
- ptgs2.L: implicated via orthology, IEA based on PTGS2 (Hsa)
- slc6a4.L: implicated via orthology, IEA based on SLC6A4 (Hsa)
- igf2.L: marker via orthology, IEA based on IGF2 (Hsa)
- xrcc1.L: implicated via orthology, IEA based on XRCC1 (Hsa)
- vdr.S: implicated via orthology, IEA based on VDR (Hsa)
- il10.L: implicated via orthology, IEA based on IL10 (Hsa)
- reln.L: marker via orthology, IEA based on RELN (Hsa)
- spag9.S: implicated via orthology, IEA based on SPAG9 (Hsa)
- serpina1.S: implicated via orthology, IEA based on SERPINA1 (Hsa)
- tgfb1.L: marker via orthology, IEA based on TGFB1 (Hsa)
- fubp1.S: marker via orthology, IEA based on FUBP1 (Hsa)
- serpinc1.L: implicated via orthology, IEA based on SERPINC1 (Hsa)
- adipoq.L (adiponectin, C1Q and collagen domain containing L homeolog): marker via orthology, IEA based on ADIPOQ (Hsa)
- tgfb2.L: marker via orthology, IEA based on TGFB2 (Hsa)
- itgb6.L: marker via orthology, IEA based on ITGB6 (Hsa)
- sod2.L: implicated via orthology, IEA based on SOD2 (Hsa)
- slc6a4l.L: implicated via orthology, IEA based on SLC6A4 (Hsa)
- golm1.L (golgi membrane protein 1 L homeolog): marker via orthology, IEA based on GOLM1 (Hsa)
- cldn1.S: marker via orthology, IEA based on CLDN1 (Hsa)
- mthfr.S: implicated via orthology, IEA based on MTHFR (Hsa)
- cxcl10.L (C-X-C motif chemokine ligand 10 L homeolog): marker via orthology, IEA based on CXCL10 (Hsa)
- rbp4.L: marker via orthology, IEA based on RBP4 (Hsa)
- igf1r.S: implicated via orthology, IEA based on IGF1R (Hsa)
- mpo.L (myeloperoxidase L homeolog): implicated via orthology, IEA based on MPO (Hsa)
- gdf1.S: marker via orthology, IEA based on GDF1 (Hsa)
- lgals3.L: marker via orthology, IEA based on LGALS3 (Hsa)
- gpc3.L: marker via orthology, IEA based on GPC3 (Hsa)
- ccnd2.L: marker via orthology, IEA based on CCND2 (Hsa)
- serpinh1.S: marker via orthology, IEA based on SERPINH1 (Hsa)
- crp.2.L: marker via orthology, IEA based on CRP (Hsa)
- smad7.S: marker via orthology, IEA based on SMAD7 (Hsa)
- thpo.S: marker via orthology, IEA based on THPO (Hsa)
- alad.L: marker via orthology, IEA based on ALAD (Hsa)
- krt8.S: implicated via orthology, IEA based on KRT8 (Hsa)
- hras.L: marker via orthology, IEA based on HRAS (Hsa)
- f3.S: marker via orthology, IEA based on F3 (Hsa)
- cpeb4.L: marker via orthology, IEA based on CPEB4 (Hsa)
- krt18.S: marker via orthology, IEA based on KRT18 (Hsa) | implicated via orthology, IEA based on KRT18 (Hsa)
- gpc3.S: marker via orthology, IEA based on GPC3 (Hsa)
- pkhd1.L: implicated via orthology, IEA based on PKHD1 (Hsa)
- axin1.S: marker via orthology, IEA based on AXIN1 (Hsa)
- krt8.2.S (keratin 8 S homeolog): implicated via orthology, IEA based on KRT8 (Hsa)
- slc6a4.S: implicated via orthology, IEA based on SLC6A4 (Hsa)
- cpeb1.S: marker via orthology, IEA based on CPEB1 (Hsa)
- arrb2.L: marker via orthology, IEA based on ARRB2 (Hsa)
- gstt1.L: implicated via orthology, IEA based on GSTT1 (Hsa)
- tgfbr1.S: implicated via orthology, IEA based on TGFBR1 (Hsa)
- arrb2.S (arrestin beta 2 S homeolog): marker via orthology, IEA based on ARRB2 (Hsa)
- ccl5.L: implicated via orthology, IEA based on CCL5 (Hsa)
- nppb.L: marker via orthology, IEA based on NPPB (Hsa)
- tnf.S: marker via orthology, IEA based on TNF (Hsa)
- cd36.L: marker via orthology, IEA based on CD36 (Hsa)
- il18.S: marker via orthology, IEA based on IL18 (Hsa)
- ctla4.L: implicated via orthology, IEA based on CTLA4 (Hsa)
- becn1.L (beclin 1, autophagy related L homeolog): marker via orthology, IEA based on BECN1 (Hsa)
- pdia3.S: marker via orthology, IEA based on PDIA3 (Hsa)
- c5.L: implicated via orthology, IEA based on C5 (Hsa)
- apoa1.L: marker via orthology, IEA based on APOA1 (Hsa)
- igf1.S: implicated via orthology, IEA based on IGF1 (Hsa)
- golm1.S: marker via orthology, IEA based on GOLM1 (Hsa)
- f3.L: marker via orthology, IEA based on F3 (Hsa)
- cxcl8a.S: marker via orthology, IEA based on CXCL8 (Hsa)
- ccnd2.S: marker via orthology, IEA based on CCND2 (Hsa)
- krt18.3.L: implicated via orthology, IEA based on KRT18 (Hsa) | marker via orthology, IEA based on KRT18 (Hsa)
- fgfr4.L: implicated via orthology, IEA based on FGFR4 (Hsa)
- lgals3.S: marker via orthology, IEA based on LGALS3 (Hsa)
- alb.L: marker via orthology, IEA based on ALB (Hsa)
- vegfa.S: marker via orthology, IEA based on VEGFA (Hsa)
- f5.L: implicated via orthology, IEA based on F5 (Hsa) | marker via orthology, IEA based on F5 (Hsa)
- glul.S: marker via orthology, IEA based on GLUL (Hsa)
- cd36.S: marker via orthology, IEA based on CD36 (Hsa)
- phkg2.L (phosphorylase kinase, gamma 2 (testis) L homeolog): implicated via orthology, IEA based on PHKG2 (Hsa)
- tlr3.L: implicated via orthology, IEA based on TLR3 (Hsa)
- mpo.S: implicated via orthology, IEA based on MPO (Hsa)
- ggt1.S: marker via orthology, IEA based on GGT1 (Hsa)
- entpd2.S: marker via orthology, IEA based on ENTPD2 (Hsa)
- serpina1.L: implicated via orthology, IEA based on SERPINA1 (Hsa)
- ifng.S: implicated via orthology, IEA based on IFNG (Hsa)
- pdcd10.S: marker via orthology, IEA based on PDCD10 (Hsa)
- gli3.L: marker via orthology, IEA based on GLI3 (Hsa)
- tgfbr1.L: implicated via orthology, IEA based on TGFBR1 (Hsa)
- irf5.L: marker via orthology, IEA based on IRF5 (Hsa)
- krt8.L: implicated via orthology, IEA based on KRT8 (Hsa)
- egfr.L: marker via orthology, IEA based on EGFR (Hsa)
- tnf.L: marker via orthology, IEA based on TNF (Hsa)

Further genes annotated to more specific terms (59):
- utp4.S (UTP4 small subunit processome component S homeolog)
- abca1.S (ATP binding cassette subfamily A member 1 S homeolog)
- foxp3.L (forkhead box P3 L homeolog)
- nr1d1.L (nuclear receptor subfamily 1 group D member 1 L homeolog)
- ddr1.S (discoidin domain receptor tyrosine kinase 1 S homeolog)
- c3.S (complement C3 S homeolog)
- aqp4.S (aquaporin 4 S homeolog)
- lepr.L (leptin receptor L homeolog)
- fabp2.S (fatty acid binding protein 2 S homeolog)
- aqp4.L (aquaporin 4 L homeolog)
- foxp3.S (forkhead box P3 S homeolog)
- fas.S (Fas cell surface death receptor S homeolog)
- il1b.L (interleukin 1 beta L homeolog)
- utp4.L (UTP4 small subunit processome component L homeolog)
- aldh2.L (aaldehyde dehydrogenase 2 family member L homeolog)
- hamp.L (hepcidin 1 L homeolog)
- tlr9.L (toll like receptor 9 L homeolog)
- cdkn1a.L (cyclin-dependent kinase inhibitor 1A L homeolog)
- nr3c1.L (nuclear receptor subfamily 3 group C member 1 L homeolog)
- sell.S (selectin L S homeolog)
- c3.L (complement C3 L homeolog)
- il1b.S (interleukin 1 beta S homeolog)
- nup62.L (nucleoporin 62kDa L homeolog)
- cdkn1a.S (cyclin-dependent kinase inhibitor 1A S homeolog)
- ddr1.L (discoidin domain receptor tyrosine kinase 1 L homeolog)
- lbr.S (lamin B receptor S homeolog)
- lbr.L (lamin B receptor L homeolog)
- abca1.L (ATP binding cassette subfamily A member 1 L homeolog)
- nr1d1.S (nuclear receptor subfamily 1 group D member 1 S homeolog)
- rela.S (RELA proto-oncogene, NF-kB subunit S homeolog)
- slc30a10.L (solute carrier family 30 member 10 L homeolog)
- cnp.L (2',3'-cyclic nucleotide 3' phosphodiesterase L homeolog)
- il6.S (interleukin 6 S homeolog)
- ca2.S (carbonic anhydrase 2 S homeolog)
- fabp2.L (fatty acid binding protein 2 L homeolog)
- gabrg2.S (gamma-aminobutyric acid (GABA) A receptor, gamma 2 S homeolog)
- ca2.L (carbonic anhydrase 2 L homeolog)
- nr1h4.L (nuclear receptor subfamily 1 group H member 4 L homeolog)
- tlr2.L (toll like receptor 2 L homeolog)
- tg.L (thyroglobulin L homeolog)
- lep.S (leptin S homeolog)
- rela.L (RELA proto-oncogene, NF-kB subunit L homeolog)
- serpinf1.L (serpin peptidase inhibitor, clade F (alpha-2 antiplasmin, pigment epithelium derived factor), member 1 L homeolog)
- ca1.L (carbonic anhydrase I L homeolog)
- stat4.L (signal transducer and activator of transcription 4 L homeolog)
- polg.L (polymerase (DNA) gamma, catalytic subunit L homeolog)
- cyp2k4.4.L (cytochrome P450 family 2 subfamily k member 4 gene 4 L homeolog)
- tlr2.S (toll like receptor 2 S homeolog)
- sell.L (selectin L L homeolog)
- lepr.S (leptin receptor S homeolog)
- slc30a10.S (solute carrier family 30 member 10 S homeolog)
- muc2.L (mucin 2, oligomeric mucus/gel-forming L homeolog)
- nr1h4.S (nuclear receptor subfamily 1 group H member 4 S homeolog)
- gabrg2.L (gamma-aminobutyric acid (GABA) A receptor, gamma 2 L homeolog)
- il6.L (interleukin 6 L homeolog)
- nr3c1.S (nuclear receptor subfamily 3 group C member 1 S homeolog)
- hamp.S (hepcidin 1 S homeolog)
- lep.L (leptin L homeolog)
- cnp.S (2',3'-cyclic nucleotide 3' phosphodiesterase S homeolog)

Identifier: DOID:5082
Synonyms: cirrhosis; cirrhosis of liver; hepatic cirrhoses; Hepatic Cirrhosis; Hepatic Fibrosis; liver cirrhoses
Parent terms: is a liver disease; is a Fibrosis
Child terms with annotated genes: Alpers-Huttenlocher syndrome (3); hypermanganesemia with dystonia 1 (2); primary biliary cholangitis (62); alcoholic liver cirrhosis (36)
